Organism: Homo sapiens
Source: Harmonizome dataset GeneRIF Biological Term Annotations
Set type: biological term
Association: gene-biological term associations from literature-supported statements describing functions of genes
Measurement: association by literature curation

Genes (7):
- FES (FES proto-oncogene, tyrosine kinase)
- HCLS1 (hematopoietic cell-specific Lyn substrate 1)
- HS1BP3 (HCLS1 binding protein 3)
- JUN (Jun proto-oncogene, AP-1 transcription factor subunit)
- LYN (LYN proto-oncogene, Src family tyrosine kinase)
- SYK (spleen associated tyrosine kinase)
- YWHAB (tyrosine 3-monooxygenase/tryptophan 5-monooxygenase activation protein beta)

Gene list: hs1
